# negative regulation of angiogenesis (GO:0016525)

Organism: Homo sapiens
Source: miEAA, GO Annotations mature

microRNAs (35):
hsa-miR-29a-3p hsa-miR-15a-5p hsa-miR-24-3p hsa-miR-200b-3p hsa-miR-214-3p hsa-miR-20b-5p hsa-miR-492 hsa-miR-125a-5p hsa-miR-212-3p hsa-miR-92a-3p hsa-miR-640 hsa-miR-505-3p hsa-miR-15b-5p hsa-miR-16-5p hsa-miR-145-5p hsa-miR-222-3p hsa-miR-30b-5p hsa-miR-885-3p hsa-miR-29c-5p hsa-miR-939-5p hsa-miR-143-3p hsa-miR-137-3p hsa-miR-503-5p hsa-miR-361-5p hsa-miR-21-5p
hsa-miR-193a-5p hsa-miR-185-5p hsa-miR-205-5p hsa-miR-34a-5p hsa-miR-10a-3p hsa-miR-424-5p hsa-miR-106b-5p hsa-miR-125b-5p hsa-miR-217-5p hsa-miR-146a-5p
